Organism: Homo sapiens
Source: ChEA3, GTEx co-expression library
Content: the 300 genes whose expression follows the factor's most closely across GTEx samples

Co-expressed genes (300):
TEX50, LINC00906, ZNF32-AS3, SRRM5, DNAJB8-AS1, ZNF479, SCP2D1, PACRG-AS2, LINC01095, SPATA31F3, SPATA19, CTAGE1, SPATA31D3, FAM187B, CCDC54, LINGO1-AS1, CFAP144P1, LINC01471, RNF133, FANCD2OS, TXNDC8, LINC01820, SORCS3-AS1, TEX46, MEX3C,
CST8, GARIN1B, CSMD2-AS1, IZUMO2, OR2H1, LRRC74A, LINC01609, HMGB4, CCDC196, TXNDC2, LINC01525, PRSS37, LINC00642, SPPL2C, H1-7, LYZL4, IRGC, LINC01723, CFAP97D1, LINC03156, ERICH2, ACTL7B, DNAJB7, SPATA31D1, DSCR9,
LINC01744, FBXO24, GARIN5A, LEMD1, PLCE1-AS2, CSE1L-DT, FNDC11, LRRC37A11P, LINC00919, ISG20L2, FAM230I, SPATA42, TBC1D28, SPACA3, LINC00927, BPIFA3, TMCO2, IQCF2, SMKR1, UBL4B, FAM221B, GABRG3-AS1, TMEM239, CDIPTOSP, CPA5,
RNF148, CIBAR1P2, TEX53, PDCL2, C10orf62, LINC02112, TRIM36, SPATA3-AS1, LINC00454, SLFNL1, DRICH1, LYZL2, NT5C1B, LRRC18, TEX55, MISFA, SPATA31D5P, LINC01255, SPZ1, LINC01682, TTLL10, GARIN3, FAM217A, CCDC185, IQCF3,
MEX3B, CCDC188, TTLL8, CCER1, DNAJB8, CCDC116, IQCF1, OSBPL10-AS1, SPATA32, SPACA7, LINC00616, SPATA31J1, DDI1, KLHL10, SPACA4, LINC02359, CCDC179, C20orf141, TMCO5A, C10orf120, NUPR2, MLF1, SPACA1, C12orf42, CCDC182,
PRSS54, SUN5, RNASE11, CALR3, OAZ3, TSPAN16, NUTM1, PROCA1, CHCT1, SPATA31H1, SPATA12, RNF151, TPPP2, ADIG, SPEM1, LINC00710, ACTRT3, PWRN2, TSGA13, BANF2, CABYR, TBATA, ACTL7A, SPMAP2, SMIM2,
KIZ-AS1, ACRV1, ADAM29, AKAP4, DAB1-AS1, EFCAB6, MACROD2-AS1, CBY2, ACTRT2, CEP295NL, RFPL3S, ZC3H11D, TEX38, PHACTR2-AS1, KIRREL3-AS2, GOLGA2P9, GAPDHS, SMG7-AS1, DIAPH3-AS2, SUN3, ODF2, SPMIP5, GARIN5B, TTLL2, TNP1,
TEX35, CIMIP4, EQTN, MAP3K14-AS1, SPATA31F1, TIMD4, GSG1, SPEM2, KIF2B, SMCP, BOD1L2, PGK2, FSCN3, TSKS, FNDC8, MARCHF10, UBQLN3, TMEM210, TSACC, LINC01729, FAM47B, TMEM270, FTMT, CST13P, DNAJC5B,
LINC00917, C16orf90, BTG4, KLF17, LINC00442, LYZL1, MS4A6E, CLPB, ODF1, PHF7, TEX51, CCDC70, LINC00347, TMEM191C, C9orf153, LEF1-AS1, LINC00658, LINC02219, SAXO1, TEKT3, SPATA3, LINC02180, CCDC27, CASC16, ACSBG2,
VWA3B, TTC23L, C5orf52, TEX36-AS1, ZNRF4, EGFLAM-AS2, IGSF11-AS1, DDX53, GTSF1, PFN4, SOX30, CFAP184, RGSL1, SPMIP9, C16orf82, LINC01492, LINC01191, LINC01728, CRISP2, GTSF1L, LINC02901, PRMT5-AS1, LINC00851, LINC00358, SAXO5,
TBC1D21, WBP2NL, CAPZA3, ACTL9, FAM186A, TSSK1B, FAM186B, ZNF679, HSFY1P1, AKAP14, AKAP3, TEKT5, RGS22, RGPD3, LINC01939, ZBTB20-AS1, CCNYL2, IRAG1-AS1, SPATA31A1, ACTL10, TCP11, ROPN1, ROPN1B, AKNAD1, SMIM21,
LINC02369, TBX18-AS1, CFAP100-DT, TEX44, LINC01584, CMTM2, LARGE-AS1, C8orf74, CCDC89, DEUP1, SPATA31D4, GALNTL5, TULP2, LINC01491, VRK3, FIMP1, LINC00687, COX8C, RGPD4-DT, ERICH6, CCIN, FBXO39, C2orf78, STPG3, TTLL13

Transcription factor: ZFP42 (ZFP42 zinc finger protein)
